Organism: Rattus norvegicus
Source: Gene Ontology annotations
Aspect: biological process
Evidence codes: IDA direct assay

Genes annotated directly (1):
- Cmpk1 (cytidine/uridine monophosphate kinase 1): involved in, IDA PMID:192455

GO term: dCDP biosynthetic process
The chemical reactions and pathways resulting in the formation of dCDP, deoxycytidine 5'-diphosphate.
Identifier: GO:0006240
Synonyms: dCDP anabolism; dCDP biosynthesis; dCDP formation; dCDP synthesis
Parent terms: is a deoxyribonucleoside diphosphate biosynthetic process; is a pyrimidine deoxyribonucleoside diphosphate biosynthetic process; is a pyrimidine deoxyribonucleotide biosynthetic process; is a dCDP metabolic process
